protein binding (part 14 of 61)
Homo sapiens, Gene Ontology annotations

Binding to a protein.

Identifier: GO:0005515
Synonyms: protein amino acid binding
Parent terms: is a binding
Child terms with annotated genes: SNARE binding (98); opsonin binding (21); complement binding (25); farnesylated protein binding (1); G-protein alpha-subunit binding (31); fibronectin binding (29); p53 binding (71); opsin binding (5); dystroglycan binding (12); signaling receptor binding (1356); calmodulin binding (123); lamin binding (17); profilin binding (12); beta-catenin binding (105); cytoskeletal protein binding (962); transcription factor binding (592); Wnt-protein binding (31); growth factor binding (128); enzyme binding (2112); protein domain specific binding (603); cytokine binding (142); clathrin binding (47); cyclin binding (32); hemoglobin binding (9); GTP-dependent protein binding (24); beta-2-microglobulin binding (11); kininogen binding (2); heat shock protein binding (133); translation initiation factor binding (33); G-protein beta-subunit binding (24); G-protein gamma-subunit binding (2); haptoglobin binding (2); ubiquitin-like protein binding (112); copper-dependent protein binding (2); GTPase activating protein binding (12); apolipoprotein binding (18); very-low-density lipoprotein particle binding (5); inhibin binding (4); nodal binding (6); co-receptor binding (13); histone binding (172); identical protein binding (2226); X11-like protein binding (1); ATP-dependent protein binding (7); SMC family protein binding (1); laminin binding (25); proteoglycan binding (40); angiostatin binding (4); phosphatidylinositol 3-kinase binding (27); insulin binding (5); insulin receptor substrate binding (13); transmembrane transporter binding (148); S100 protein binding (14); alpha-catenin binding (11); gamma-catenin binding (12); dynein light chain binding (9); dynein heavy chain binding (14); dynein intermediate chain binding (37); TRAIL binding (5); SMAD binding (79)
Aspect: molecular function
Further genes annotated only to more specific terms: 1014
Evidence codes: IDA direct assay; IMP mutant phenotype; IPI physical interaction; ISS sequence or structural similarity; TAS traceable author statement

Genes annotated directly, continued:
- PAX7: enables, IPI with KRTAP19-7 PMID:32296183; IPI with CT55 PMID:32296183; IPI with MAGOHB PMID:32296183; IPI with CIB1 PMID:32296183; 2 more
- ARRB1: enables, IPI with ZBTB43 PMID:16189514; IPI with GNMT PMID:16189514; IPI with CREB1 PMID:16325578; IPI with TRAF6 PMID:16378096; 50 more
- FBXL4: enables, IPI with TPP1 PMID:32814053; IPI with DNM2 PMID:32814053
- CCDC57: enables, IPI with UniProtKB:G3V1X1 PMID:25416956; IPI with USP2 PMID:25416956; IPI with NELFE PMID:25416956; IPI with AQP1 PMID:25416956; 151 more
- RAPGEF1: enables, IPI with ABL1 PMID:16443220; IPI with CRKL PMID:16443220; IPI with ABL1 PMID:17474147; IPI with FYN PMID:17474147; 13 more
- GJA1: enables, IPI with UniProtKB:Q8VCZ6 PMID:15709751; IPI with TJP1 PMID:16944923; IPI with MAP3K5 PMID:17761141; IPI with DSC2 PMID:21220045; 36 more
- RCAN3: enables, IPI with TNNI3 PMID:16516408; IPI with UniProtKB:P0C6X7-PRO_0000037309 PMID:22046132; IPI with GRB10 PMID:25814554; IPI with TRIM23 PMID:32296183; 2 more
- TMEM144: enables, IPI with FFAR2 PMID:32296183; IPI with AQP6 PMID:32296183; IPI with SSMEM1 PMID:32296183; IPI with TMEM237 PMID:32296183; 2 more
- IRGQ: enables, IPI with MAP1LC3B PMID:32296183; IPI with MAP1LC3A PMID:32296183; IPI with MAP1LC3B PMID:34524948; IPI with MAP1LC3A PMID:34524948
- KRT72 (keratin 72): enables, IPI with KRT40 PMID:25416956; IPI with KRT38 PMID:32296183; IPI with KRT14 PMID:32296183; IPI with KRT19 PMID:32296183; 12 more
- RNF43: enables, IPI with UBB PMID:18313049; IPI with UBE2D3 PMID:18313049; IPI with UBE2D2 PMID:18313049; IPI with AKAP8L PMID:18313049; 4 more
- RFC4: enables, IPI with RFC2 (occurs in DNA replication factor C complex) PMID:15655353; IPI with RFC5 (occurs in nucleus; occurs in DNA replication factor C complex) PMID:16189514; IPI with RNF41 PMID:21516116; IPI with ATAD5 PMID:23277426; 21 more
- CTNNA1: enables, IPI with LRATD2 PMID:12477722; IPI with CDH1 PMID:16212417; IPI with CTNNB1 PMID:17052462; IPI with PARD3 PMID:17057644; 49 more
- CFHR1: enables, IPI with C5 PMID:19528535; IPI with PTX3 PMID:22786770; IPI with CFHR2 PMID:23487775; IPI with CFHR5 PMID:23487775; 9 more
- SMCO1: enables, IPI with FNDC8 PMID:32296183
- ENTHD1: enables, IPI with SNAPIN PMID:32296183; IPI with SNAPIN PMID:33961781
- SMAD4 (SMAD family member 4): enables, IPI with TGFBRAP1 PMID:11278302; IPI with SMAD2 (occurs in nucleus; occurs in cytoplasm) PMID:11779503; IPI with SMAD1 PMID:11779505; IPI with SKI (occurs in nucleus) PMID:12419246; 176 more
- MAOA: enables, IPI with MAOB (occurs in nucleus) PMID:28514442; IPI with MAOB (occurs in nucleus) PMID:30021884; IPI with MAOB (occurs in nucleus) PMID:33961781
- COMMD1: enables, IPI with ATP7B (occurs in perinuclear region of cytoplasm) PMID:12968035; IPI with SCNN1D PMID:14645214; IPI with NFKBIA PMID:14685242; IPI with RELA PMID:14685242; 92 more
- MSRB3: enables, IPI with TCF4 PMID:25416956; IPI with GOLGA2 PMID:25416956; IPI with TRIP6 PMID:25416956; IPI with PRDM4 PMID:25416956; 32 more
- RBM10 (RNA binding motif protein 10): enables, IPI with GTPBP4 PMID:35393574; IPI with MRTO4 PMID:35393574; IPI with U2SURP PMID:22365833; IPI with DHX15 PMID:22365833; 48 more
- BBOX1 (gamma-butyrobetaine hydroxylase 1): enables, IPI with SHTN1 PMID:25416956
- MPP1: enables, IPI with PALS1 PMID:17584769; IPI with WHRN PMID:17584769; IPI with NF2 PMID:19144871; IPI with OPTN PMID:21903422; 28 more
- PAPSS1: enables, IPI with PAPSS2 PMID:33961781
- REEP2: enables, IPI with TMEM120B PMID:32296183; IPI with SCD PMID:32296183; IPI with C2CD2L PMID:32296183; IPI with SLC16A4 PMID:32296183; 20 more
- WBP2NL: enables, IPI with UniProtKB:Q8IXW7 PMID:32296183; IPI with LAMP2 PMID:32814053
- JAM2: enables, IPI with JAM3 PMID:11590146; IPI with JAM3 PMID:11823489; IPI with PARD3 PMID:17057644; IPI with JAM3 PMID:21982860; 26 more
- HMGN3: enables, IPI with UniProtKB:C0HLU2 PMID:33468658
- MCM5: enables, IPI with MCM3 (occurs in nucleus) PMID:12364596; IPI with MCM3 (occurs in nucleus) PMID:15232106; IPI with MCM7 PMID:15232106; IPI with MCM2 PMID:15232106; 17 more
- MRPS12 (mitochondrial ribosomal protein S12): enables, IPI with SPINK7 PMID:12646258; IPI with SPINK7 PMID:12970870
- RARG: enables, IPI with HMGA1 PMID:10428834; IPI with SORBS3 PMID:15734736; IPI with NCOA3 PMID:16456540; IPI with TADA3 PMID:20413580; 7 more
- CIITA: enables, IPI with RFX5 PMID:10938133; IPI with ZXDC PMID:16600381; IPI with ZXDA PMID:17493635; IPI with ZXDC PMID:17493635; 2 more
- FOCAD: enables, IPI with VCL PMID:22427331
- ICMT: enables, IPI with MUC1 PMID:32296183; IPI with KCNJ6 PMID:32296183; IPI with TRIM32 PMID:32296183; IPI with PDZK1IP1 PMID:32296183; 4 more
- CLN6: enables, IPI with CLN3 PMID:17237713; IPI with DPYSL2 PMID:19235893; IPI with UniProtKB:Q3UMW8 PMID:19941651; IPI with UniProtKB:A0A142I5B9 PMID:30177828; 27 more
- REST: enables, IPI with RCOR1 PMID:10449787; IPI with UniProtKB:Q60520 PMID:10734093; IPI with SMARCA4 PMID:12192000; IPI with PRICKLE1 PMID:16417580; 13 more
- SMIM30: enables, IPI with MAVS PMID:37656786
- YTHDF2: enables, IPI with UniProtKB:P19712-PRO_0000038050 PMID:24965446; IPI with YTHDF3 PMID:28106072; IPI with RIDA PMID:30930054
- IPO5: enables, IPI with UniProtKB:P27958-PRO_0000037576 PMID:10799599; IPI with HTATIP2 PMID:15282309; IPI with GABARAP PMID:20562859; IPI with GABARAPL2 PMID:20562859; 9 more
- FBXL16: enables, IPI with HIF1A PMID:34818544
- ELP4: enables, IPI with HINFP PMID:17577209; IPI with ELP5 PMID:22854966; IPI with ELP5 PMID:33961781
- MCEE: enables, IPI with AGTRAP PMID:25416956; IPI with CMTM5 PMID:25416956; IPI with AGTRAP PMID:25910212; IPI with CMTM5 PMID:25910212; 6 more
- EMP2: enables, IPI with P2RX7 PMID:12107182
- MYO1C: enables, IPI with KIRREL1 PMID:21402783; IPI with PYCARD PMID:24407287; IPI with UniProtKB:P0DP25 PMID:35271311
- TMEM123: enables, IPI with MAGEA11 PMID:16189514; IPI with MAGEA11 PMID:25416956; IPI with WDFY1 PMID:28514442; IPI with MAGEA11 PMID:32296183; 6 more
- ZNF699: enables, IPI with KRTAP10-9 PMID:25416956; IPI with SRRM4 PMID:32296183; IPI with EFEMP2 PMID:32296183; IPI with HRC PMID:32296183; 2 more
- SDF4: enables, IPI with UniProtKB:P61765 PMID:17442889; IPI with UniProtKB:Q28288 PMID:17442889; IPI with PRPF40A PMID:32814053; IPI with LAMP2 PMID:32814053; 2 more
- CD79A: enables, IPI with FATE1 PMID:25416956; IPI with MGLL PMID:32296183; IPI with TSNARE1 PMID:32296183; IPI with TMEM218 PMID:32296183; 162 more
- SON: enables, IPI with SRSF2 PMID:21504830
- TRAF5 (TNF receptor associated factor 5): enables, IPI with EIF2AK2 PMID:15121867; IPI with NMI PMID:21516116; IPI with TRAF6 PMID:21516116; IPI with SRSF1 PMID:21822258; 56 more
- TRAV27: enables, IPI with UniProtKB:P0A0M0 PMID:21081917
- SLC5A5 (solute carrier family 5 member 5): enables, IPI with CYSRT1 PMID:32296183; IPI with NOTCH2NLC PMID:32296183
- MPIG6B: enables, IPI with PTPN6, PTPN11 PMID:23112346
- NPHS2: enables, IPI with KIRREL3 PMID:12424224; IPI with CXADR PMID:17675666; IPI with IQGAP1 (occurs in plasma membrane) PMID:22662192
- RAB34: enables, IPI with UNC13B PMID:16138900; IPI with CA8 PMID:25910212
- GON7: enables, IPI with LAGE3, TP53RK, OSGEP, TPRKB PMID:27903914; IPI with LAGE3 PMID:31481669; IPI with LAGE3 PMID:32296183; IPI with LAGE3 PMID:33961781; 1 more
- ZNF436: enables, IPI with SUV39H1 PMID:23455924; IPI with CLK2 PMID:32296183; IPI with BYSL PMID:32296183; IPI with CCDC57 PMID:32296183; 21 more
- PIP4P1: enables, IPI with ATP6V0D1 PMID:29644770; IPI with LAMTOR1 PMID:29644770; IPI with EPN2 PMID:32296183; IPI with SLC10A6 PMID:32296183; 6 more
- ZSCAN31: enables, IPI with SPRED1 PMID:32814053
- FFAR3: enables, IPI with LAT PMID:32296183; IPI with CD79A PMID:32296183; IPI with COMT PMID:32296183; IPI with EFNA5 PMID:32296183; 10 more
- KRIT1 (KRIT1 ankyrin repeat containing): enables, IPI with CCM2 PMID:16037064; IPI with CCM2 PMID:17657516; IPI with ITGB1BP1 PMID:17916086; IPI with RAP1A PMID:17916086; 15 more
- ZSCAN5A (zinc finger and SCAN domain containing 5A): enables, IPI with CYSRT1 PMID:32296183; IPI with CIB3 PMID:32296183; IPI with NFU1 PMID:32296183
- DVL1P1 (dishevelled segment polarity protein 1 pseudogene 1): enables, IPI with APC PMID:20224554
- CHST13: enables, IPI with C3orf52 PMID:32296183
- TNIP1: enables, IPI with TNFAIP3 PMID:15474016; IPI with MAGEB18 PMID:16189514; IPI with UniProtKB:Q8VSC3 PMID:20010814; IPI with IKBKG PMID:20010814; 134 more
- GADD45B: enables, IPI with MAP3K4 PMID:12052864; IPI with MAP3K4 PMID:16256071; IPI with MAP2K7 PMID:25314077; IPI with EFHC1 PMID:32296183; 2 more
- NBR1: enables, IPI with GABARAP PMID:19250911; IPI with UniProtKB:P38182 PMID:19250911; IPI with GABARAPL2 PMID:19250911; IPI with SQSTM1 (occurs in cytoplasm) PMID:19250911; 33 more
- KCNJ4: enables, IPI with LIN7A PMID:16855024; IPI with SCRIB PMID:24550280; IPI with SCRIB PMID:30126976; IPI with MPDZ PMID:36115835; 18 more
- DOCK4: enables, IPI with USH1C PMID:16464467; IPI with ELMO2 PMID:20679435; IPI with GRB2 PMID:21706016; IPI with GRB2 PMID:21988832; 43 more
- ADRA2C: enables, IPI with APLP1 PMID:16531006; IPI with MEIS2 PMID:32296183; IPI with HGS PMID:32296183; IPI with KRT34 PMID:32296183; 9 more
- CBX6: enables, IPI with RNF2 PMID:18927235; IPI with MOV10 PMID:20543829; IPI with UniProtKB:P35226 PMID:20601937; IPI with UniProtKB:P35226 PMID:21282530; 26 more
- NECTIN3: enables, IPI with TIGIT PMID:19011627; IPI with NECTIN1 PMID:21982860; IPI with TIGIT PMID:21982860; IPI with NECTIN2 PMID:21982860; 47 more
- PPP1R21: enables, IPI with CRYZL1 PMID:26496610; IPI with TBCK PMID:26496610; IPI with FERRY3 PMID:26496610; IPI with UniProtKB:A0A6Q8PF08 PMID:32814053; 32 more
- SCIN: enables, IPI with BCL7C PMID:33961781; IPI with BCL7C PMID:34819669
- PTER (phosphotriesterase related): enables, IPI with GSC2 PMID:32296183
- MBLAC2: enables, IPI with PBX3 PMID:32296183
- KCNH1: enables, IPI with UniProtKB:P02638 PMID:20708613; IPI with SDCBP PMID:25416956; IPI with FASTKD5 PMID:25416956; IPI with NTAQ1 PMID:25416956
- NKIRAS2: enables, IPI with GFOD1 PMID:38946427
- SOX1: enables, IPI with STAT3 (occurs in nucleus) PMID:20929579
- SNW1: enables, IPI with NOTCH1 PMID:10713164; IPI with RBPJ PMID:10713164; IPI with NCOR2 PMID:10713164; IPI with SMAD3 PMID:11278756; 139 more
- MESD: enables, IPI with UniProtKB:A0A0B4J1Y2 PMID:32296183; IPI with TEX48 PMID:32296183; IPI with HSBP1L1 PMID:32296183; IPI with MAGEB4 PMID:32296183; 61 more
- RECQL: enables, IPI with EXO1 PMID:15886194; IPI with PARP1 PMID:23396353; IPI with PARP1 PMID:35025765; IPI with PARP1 PMID:35271311; 2 more
- FNDC3B (fibronectin type III domain containing 3B): enables, IPI with TOX4 PMID:25416956; IPI with VAC14 PMID:25416956; IPI with TRAF2 PMID:25416956; IPI with CAMK2D PMID:25416956; 44 more
- DRG1: enables, IPI with RWDD1 PMID:16189514; IPI with STK16 PMID:18184589; IPI with ZC3H15 PMID:19819225; IPI with PHC2 PMID:21516116; 21 more
- LRRC27: enables, IPI with UniProtKB:Q6FHY5 PMID:32296183
- KRT2 (keratin 2): enables, IPI with KRT13 PMID:25416956; IPI with KRT38 PMID:25416956; IPI with KRT19 PMID:25416956; IPI with KRT31 PMID:25416956; 21 more
- TNKS: enables, IPI with TERF1 PMID:11854288; IPI with CNOT12 PMID:11854288; IPI with TERF1 PMID:12080061; IPI with NUMA1 PMID:12080061; 37 more
- ESYT3: enables, IPI with ESYT2 (occurs in cortical endoplasmic reticulum) PMID:23791178; IPI with ESYT1 (occurs in cortical endoplasmic reticulum) PMID:23791178; IPI with ESYT2 (occurs in cortical endoplasmic reticulum) PMID:27065097; IPI with ESYT1 (occurs in cortical endoplasmic reticulum) PMID:27065097
- SSR2: enables, IPI with STING1 PMID:18724357
- ADAMTSL5: enables, IPI with ADAMTSL4 PMID:25416956; IPI with NOTCH2NLA PMID:25416956; IPI with CYSRT1 PMID:32296183; IPI with KRTAP5-9 PMID:32296183; 1 more
- UCK1: enables, IPI with UCK1 PMID:26871637; IPI with GSN PMID:32814053; IPI with FGFR3 PMID:32814053
- PSD: enables, IPI with UniProtKB:P70398 PMID:20339350
- AOAH: enables, IPI with DLG2 PMID:32296183
- MAP1A: enables, IPI with DISC1 PMID:12812986; IPI with TMEM185A PMID:15525354; IPI with FAM107A PMID:20543869; IPI with SHANK3 PMID:36950384
- ADO: enables, IPI with FAM76B PMID:28514442; IPI with CAP2 PMID:32296183; IPI with DISC1 PMID:32296183; IPI with FAM76B PMID:33961781
- HSD3B2: enables, IPI with GLE1 PMID:32814053; IPI with SPRED1 PMID:32814053
- BBS7: enables, IPI with CCDC28B PMID:16327777; IPI with BBS1 PMID:17574030; IPI with BBS2 PMID:17574030; IPI with ALDOB PMID:18000879; 26 more
- IQGAP1: enables, IPI with EZR PMID:10793131; IPI with CDC42 PMID:12745076; IPI with BRAF PMID:17563371; IPI with UniProtKB:O08808 PMID:17620407; 41 more
- GJB3: enables, IPI with UniProtKB:A5PKU2 PMID:32296183; IPI with LAT PMID:32296183; IPI with MFSD11 PMID:32296183; IPI with COMT PMID:32296183; 9 more
- AFG3L2: enables, IPI with SPG7 PMID:14623864; IPI with SPG7 PMID:26387735; IPI with MAIP1 PMID:27642048; IPI with SMDT1 PMID:27642048; 2 more
- GMNN: enables, IPI with CDT1 (occurs in nuclear pre-replicative complex) PMID:11125146; IPI with UniProtKB:Q9I9A7 PMID:11125146; IPI with CDT1 (occurs in nuclear pre-replicative complex) PMID:14993212; IPI with CDKN2A PMID:15232106; 32 more
- CXCL12: enables, IPI with CCL21 PMID:28381538; IPI with CXCL11 PMID:28381538; IPI with CCL25 PMID:28381538; IPI with CXCL14 PMID:28381538; 15 more
- CSNK1G1: enables, IPI with KRTAP10-7 PMID:25416956; IPI with CEP76 PMID:25416956; IPI with CSNK1G2 PMID:32707033; IPI with CSNK1G2 PMID:33961781; 3 more
- SSTR4: enables, IPI with SSTR5 (occurs in membrane) PMID:19426801; IPI with RAMP2 (occurs in plasma membrane) PMID:39083597; IPI with RAMP3 (occurs in plasma membrane) PMID:39083597
- EBAG9: enables, IPI with MGLL PMID:32296183; IPI with PRAF2 PMID:32296183; IPI with VAPB PMID:32296183; IPI with STX2 PMID:32296183; 22 more
- SACK1A: enables, IPI with TRIM27 PMID:25416956; IPI with TRIM23 PMID:25416956; IPI with CSNK1E PMID:29789297; IPI with CYSRT1 PMID:32296183; 25 more
- CD59 (CD59 molecule (CD59 blood group)): enables, IPI with HTT PMID:17500595; IPI with UniProtKB:O35587 PMID:20427317; IPI with TMED2 (occurs in membrane raft) PMID:20427317; IPI with UniProtKB:Q778I9 (occurs in nucleus) PMID:24036449; 4 more
- MX2: enables, IPI with EHMT2 PMID:25416956; IPI with PIAS2 PMID:25416956; IPI with ATRIP PMID:25416956; IPI with EHMT2 PMID:32296183
- SELPLG: enables, IPI with SELP PMID:11081633; IPI with SNX20 (occurs in endosome) PMID:18196517; IPI with SELP PMID:19118202; IPI with SELP PMID:26627825; 2 more
- WNT10B: enables, IPI with APP PMID:32814053
- TACSTD2: enables, IPI with UniProtKB:P27958-PRO_0000037576 PMID:15607035; IPI with KRTAP10-8 PMID:32296183; IPI with LCE2C PMID:32296183; IPI with KRTAP5-2 PMID:32296183; 1 more
- ITGA4: enables, IPI with PXN PMID:10604475; IPI with ITGB1 PMID:14681217; IPI with ITGB7 PMID:14681217; IPI with ITGB1 PMID:1542691; 12 more
- BLMH: enables, IPI with APP PMID:11350084; IPI with NTAQ1 PMID:25416956; IPI with NUDT12 PMID:25416956; IPI with NUDT12 PMID:25910212; 19 more
- RPS6KL1: enables, IPI with MED30 PMID:33961781
- TMEM65: enables, IPI with PTGES PMID:32296183; IPI with GPR42 PMID:32296183; IPI with ABHD16A PMID:32296183; IPI with PVR PMID:32296183; 28 more
- COL11A2: enables, IPI with DDR2 PMID:17703188
- DCAF10: enables, IPI with LHX4 PMID:32296183; IPI with PRKN PMID:32814053; IPI with DNAJA2 PMID:33961781; IPI with PPIL2 PMID:33961781; 2 more
- CRYAB (crystallin alpha B): enables, IPI with CRYAA PMID:11700327; IPI with CRYGC PMID:11700327; IPI with UniProtKB:P00883 PMID:12235146; IPI with UniProtKB:P11415 PMID:12235146; 37 more
- DRC5: enables, IPI with DRC1 PMID:34169321
- UBE2B: enables, IPI with ZMYM2 PMID:12776193; IPI with UBR1 PMID:16169070; IPI with RAD18 PMID:19549727; IPI with H2AC25 PMID:20080676; 6 more
- MATN4: enables, IPI with COMP PMID:15075323; IPI with SDCBP PMID:32296183; IPI with ACSF3 PMID:32296183; IPI with NTAQ1 PMID:32296183; 3 more
- LY6E (lymphocyte antigen 6 family member E): enables, IPI with UniProtKB:A5PKU2 PMID:32296183; IPI with MFSD6 PMID:32296183; IPI with FAABTP PMID:32296183; IPI with TMEM140 PMID:32296183; 1 more
- CA2: enables, IPI with SLC4A7 PMID:14736710; IPI with SLC4A4 PMID:15218065; IPI with SLC26A6 PMID:15990874
- PRR23E: enables, IPI with ROR2 PMID:32296183
- ADPRS: enables, IPI with TNKS PMID:32296183; IPI with PRDM5 PMID:32296183
- KLHL40: enables, IPI with MCM10 PMID:28514442; IPI with FSD2 PMID:32296183; IPI with TASOR2 PMID:32296183; IPI with MCM10 PMID:32296183; 1 more
- KIFC3: enables, IPI with UniProtKB:Q96L14 PMID:20360068; IPI with PRKAA2 PMID:21516116; IPI with ZGPAT PMID:21516116; IPI with SMARCE1 PMID:21516116; 265 more
- ATP5PF: enables, IPI with ATP5F1A (occurs in nucleus) PMID:27499296; IPI with ATP5PD (occurs in nucleus) PMID:30021884; IPI with ATP5F1A (occurs in nucleus) PMID:30021884; IPI with MOSPD3 PMID:32296183; 18 more
- MYNN: enables, IPI with ANP32B PMID:32296183; IPI with FDXACB1 PMID:32296183; IPI with UniProtKB:G5E9A7 PMID:32814053; IPI with PRKN PMID:32814053; 10 more
- RACGAP1: enables, IPI with SLC26A8 PMID:11278976; IPI with KIF23 PMID:11782313; IPI with KIF23 (occurs in meiotic spindle) PMID:11782313; IPI with RND2 PMID:12590651; 29 more
- PSMD8: enables, IPI with PSMD4 PMID:16990800; IPI with DDI2 PMID:29290612; IPI with PRDX6 PMID:32296183; IPI with SHC3 PMID:32296183; 1 more
- RHOQ: enables, IPI with BANP PMID:32296183; IPI with MORN4 PMID:32296183; IPI with ZNF417 PMID:32296183; IPI with NTAQ1 PMID:32296183; 1 more
- ZBTB21: enables, IPI with ZBTB14 PMID:15629158; IPI with ZBTB21 PMID:15629158; IPI with ABTB1 PMID:28514442; IPI with ABTB1 PMID:33961781
- ZBTB18: enables, IPI with CTBP1 PMID:24722188; IPI with CTBP2 PMID:25416956; IPI with CTBP2 PMID:32296183; IPI with ZBTB2 PMID:32296183; 8 more
- MEF2D: enables, IPI with HDAC3 PMID:21030595; IPI with CCAR2 PMID:21030595
- CRB3: enables, IPI with PARD6A PMID:14718572; IPI with EPB41L5 PMID:17920587; IPI with PALS1 PMID:20861307; IPI with PSMA3 PMID:25416956; 22 more
- TRMT1L: enables, IPI with GTF2B PMID:32814053
- SCNN1D: enables, IPI with COMMD1 PMID:14645214
- SULT2A1: enables, IPI with STAT3 PMID:21988832; IPI with SULT1B1 PMID:25416956; IPI with SULT1B1 PMID:32296183; IPI with NIF3L1 PMID:32296183
- RHBG: enables, IPI with CYSRT1 PMID:32296183; IPI with KRTAP19-2 PMID:32296183; IPI with KRTAP19-1 PMID:32296183
- BDH2 (3-hydroxybutyrate dehydrogenase 2): enables, IPI with NFYC PMID:32296183
- BZW2: enables, IPI with EIF2S2 PMID:21745818; IPI with EIF3E PMID:21745818; IPI with EIF2S2 PMID:25147208
- MKS1: enables, IPI with TMEM67 PMID:17185389; IPI with TMEM67 PMID:19515853; IPI with TMEM107 PMID:26595381; IPI with B9D2 PMID:26638075; 3 more
- EXOC7: enables, IPI with ARFGEF2 PMID:15705715; IPI with RAB11FIP3 PMID:16148947; IPI with RAB11FIP4 PMID:16148947; IPI with HGS PMID:16189514; 26 more
- MXD3: enables, IPI with KRTAP10-7 PMID:25416956; IPI with NOTCH2NLA PMID:25416956; IPI with NOTCH2NLA PMID:31515488; IPI with CYSRT1 PMID:32296183; 8 more
- SGK2: enables, IPI with HSP90AB1 PMID:22939624; IPI with PMM2 PMID:32296183; IPI with HIRIP3 PMID:32296183; IPI with HSP90AB1 PMID:32707033; 1 more
- MOGAT3: enables, IPI with UniProtKB:G5E9A7 PMID:32814053; IPI with WFS1 PMID:32814053; IPI with CTSD PMID:32814053; IPI with GRN PMID:32814053; 1 more
- CD8B: enables, IPI with CD8A PMID:2493728
- SMYD5: enables, IPI with ZNF417 PMID:32296183; IPI with ZNF587 PMID:32296183; IPI with UniProtKB:O70343 PMID:35643234
- MRPL49: enables, IPI with OXA1L PMID:20601428; IPI with PECAM1 PMID:32814053; IPI with BDNF PMID:32814053; IPI with ATN1 PMID:32814053; 2 more
- ATXN1: enables, IPI with UBQLN4 PMID:11001934; IPI with UBQLN4 (occurs in nucleus) PMID:11001934; IPI with USP7 PMID:12093161; IPI with COIL PMID:12757932; 493 more
- NF1: enables, IPI with SDC2 PMID:11356864; IPI with APP PMID:16374483; IPI with HTR6 PMID:23027611; IPI with HRAS PMID:26635368; 3 more
- MYH9: enables, IPI with ITGB3 PMID:10822899; IPI with PTK2 PMID:10822899; IPI with UniProtKB:O46385 PMID:12202484; IPI with CCR5 PMID:12421915; 38 more
- ZNG1C: enables, IPI with ZMYND19 PMID:32296183; IPI with HIP1 PMID:32814053; IPI with TOR1A PMID:32814053; IPI with LAMP2 PMID:32814053; 6 more
- GRSF1 (G-rich RNA sequence binding factor 1): enables, IPI with PSMD10 PMID:24338975; IPI with SUPV3L1, PNPT1 PMID:29967381
- KNG1: enables, IPI with ACE2 PMID:10969042; IPI with ACE2 PMID:11815627; IPI with UniProtKB:Q95V94 PMID:12011093; IPI with UniProtKB:A7BJ45 PMID:17645545; 7 more
- TRIT1: enables, IPI with SPRED1 PMID:32814053
- ACSL6: enables, IPI with ZNF655 PMID:32296183; IPI with PCMTD2 PMID:32296183
- PLAAT3: enables, IPI with UBQLN1 PMID:16189514; IPI with PPP2R1A (occurs in cytoplasm) PMID:17374643; IPI with UBQLN1 PMID:25416956; IPI with UBQLN2 PMID:32296183; 1 more
- SKIC8: enables, IPI with CTR9 PMID:16024656; IPI with CTR9 PMID:20178742; IPI with CTR9 PMID:24981860; IPI with HTT PMID:25959826; 43 more
- INO80B: enables, IPI with IGFBP2 (occurs in nucleus; occurs in cytoplasm) PMID:19095771; IPI with PNMA1 PMID:25416956; IPI with SSX2IP PMID:25416956; IPI with GOLGA6L9 PMID:32296183; 58 more
- PPP1R26: enables, IPI with PPP1CA PMID:15231748; IPI with UTP20 (occurs in nucleus) PMID:16053918; IPI with PPP1CA PMID:19389623; IPI with GOLGA2 PMID:32296183; 3 more
- GCA: enables, IPI with ATXN1 PMID:16713569; IPI with MAGEA8 PMID:25416956; IPI with MAGEA8 PMID:29892012; IPI with MAGEA8 PMID:31515488; 11 more
- DGCR2: enables, IPI with DOCK4 PMID:33961781; IPI with DOCK4 PMID:34819669
- SRXN1 (sulfiredoxin 1): enables, IPI with PRDX1 PMID:18172504
- PRR20C: enables, IPI with UniProtKB:A1L4F5 PMID:25416956; IPI with NCK2 PMID:25416956; IPI with DAB1 PMID:25416956; IPI with GATA2 PMID:25416956; 18 more
- MTNR1B (melatonin receptor 1B): enables, IPI with RGS20 PMID:20859254; IPI with MTNR1A PMID:20859254; IPI with HTR2C (occurs in plasma membrane) PMID:25770211; IPI with TRIP12 PMID:26514267; 6 more
- USP4: enables, IPI with TRIM21 PMID:11461834; IPI with ADORA2A PMID:16339847; IPI with SART3 PMID:20595234; IPI with HUWE1 PMID:21522127; 2 more
- KHDC3L: enables, IPI with OOEP PMID:25542835; IPI with UniProtKB:P59047 PMID:25542835; IPI with TLE6 PMID:25542835; IPI with OOEP, TLE6 PMID:26537248; 2 more
- MLPH (melanophilin): enables, IPI with RAB27A PMID:12446441; IPI with RAB27A PMID:12897212; IPI with RAB27A PMID:17045265; IPI with RAB27A PMID:25312756; 8 more
- KIF5A: enables, IPI with UniProtKB:Q921C5 PMID:20386726; IPI with ANKRD27 PMID:22705394; IPI with UniProtKB:Q8R2H7 PMID:24161670; IPI with TRAK1 PMID:24161670; 3 more
- TRPM5: enables, IPI with HPCAL4 PMID:32296183
- PDRG1: enables, IPI with PFDN2 PMID:25036637; IPI with PFDN2 PMID:28514442; IPI with CEP76 PMID:32296183; IPI with PFDN2 PMID:33961781; 1 more
- SACK1E: enables, IPI with CSNK1A1 (occurs in perinuclear region of cytoplasm; occurs in cytoplasm) PMID:29789297
- SUDS3: enables, IPI with HCFC1 PMID:12670868; IPI with BRMS1 PMID:16919237; IPI with CSNK2A1 PMID:22113938; IPI with LDOC1 PMID:32296183; 2 more
- ZNF165: enables, IPI with DVL2 PMID:16189514; IPI with YJU2B PMID:16189514; IPI with SCAND1 PMID:16189514; IPI with EWSR1 PMID:16189514; 36 more
- MFAP4: enables, IPI with FBN1 (occurs in extracellular region) PMID:22355679; IPI with UniProtKB:P02453 PMID:26601954; IPI with UniProtKB:P04985 PMID:26601954; IPI with LOX PMID:26601954; 2 more
- TTC27: enables, IPI with LRRK2 PMID:29513927; IPI with LRRK2 PMID:31046837
- CEP250 (centrosomal protein 250): enables, IPI with NEK2 PMID:10880350; IPI with CEP135 PMID:18851962; IPI with UniProtKB:O88566 PMID:20300119; IPI with SIK2 (occurs in centrosome) PMID:20708153; 5 more
- HAPSTR2 (HUWE1 associated protein modifying stress responses 2): enables, IPI with HAPSTR1 PMID:36631436
- CASC3: enables, IPI with EIF4A3 PMID:14973490; IPI with MAGOH PMID:14973490; IPI with EIF4A3 PMID:16170325; IPI with EIF4A3, RBM8A PMID:16170325; 33 more
- SEC61G (SEC61 translocon subunit gamma): enables, IPI with SFTPC PMID:25416956; IPI with PEX12 PMID:32296183; IPI with LCN2 PMID:32296183; IPI with AQP6 PMID:32296183; 5 more
- POFUT4: enables, IPI with MEOX2 PMID:25416956; IPI with REL PMID:25416956
- RGR: enables, IPI with KIFBP PMID:16189514; IPI with UniProtKB:A0A6Q8PF08 PMID:32814053; IPI with UniProtKB:G5E9A7 PMID:32814053; IPI with HIP1 PMID:32814053; 19 more
- JAKMIP2: enables, IPI with KIF9 PMID:25416956; IPI with HGS PMID:25416956; IPI with PIN1 PMID:25416956; IPI with ELOA PMID:25416956; 14 more
- PAQR6: enables, IPI with GLP1R PMID:23864651; IPI with MUC1 PMID:32296183; IPI with RNF144A PMID:32296183; IPI with GPX8 PMID:32296183; 1 more
- ABCC2: enables, IPI with EZR PMID:17825285; IPI with RDX PMID:17825285; IPI with NFKB1 PMID:21988832
- LSM4: enables, IPI with LSM1 PMID:15231747; IPI with LSM8 PMID:15231747; IPI with LSM7 PMID:15231747; IPI with UniProtKB:P35521 PMID:15905169; 23 more
- PCYT1A: enables, IPI with NMNAT1 PMID:28514442; IPI with SDCBP PMID:32296183; IPI with SCAMP1 PMID:32296183; IPI with RNF8 PMID:32296183; 13 more
- HLF: enables, IPI with DDIT3 PMID:20102225; IPI with BATF PMID:20102225; IPI with BATF3 PMID:20102225; IPI with DBP PMID:21988832; 4 more
- PRRC2A: enables, IPI with ATXN1 PMID:16713569; IPI with JUN PMID:20195357
- ITGB1BP2: enables, IPI with RARA PMID:25036637; IPI with PDCD2L PMID:25036637; IPI with PDCD2L PMID:28514442; IPI with PRKN PMID:32814053; 5 more
- TAT: enables, IPI with UBE3A PMID:24722188; IPI with GLUL PMID:25910212; IPI with UBE3A PMID:25910212; IPI with UBE3A PMID:31515488; 2 more
- MCM4: enables, IPI with MCM7 (occurs in nucleus) PMID:12364596; IPI with MCM7 (occurs in nucleus) PMID:15232106; IPI with SSRP1 PMID:16902406; IPI with SUPT16H PMID:16902406; 14 more
- HDAC3: enables, IPI with UniProtKB:Q8CBD1 PMID:11006275; IPI with NCOR1 PMID:11013263; IPI with NCOR2 (occurs in nucleus) PMID:11013263; IPI with PML PMID:11259576; 56 more
- TFAP2A: enables, IPI with MAPT PMID:10987820; IPI with MYO6 PMID:11447109; IPI with CITED2 PMID:11694877; IPI with UBE2I PMID:12072434; 14 more
- KAT2A: enables, IPI with NR5A2 PMID:17664281; IPI with NR5A1 PMID:17664281; IPI with TADA2A PMID:20508642; IPI with TADA2A PMID:20562830; 13 more
- DLD: enables, IPI with PDHX PMID:16263718; IPI with PDHX PMID:16442803; IPI with PDHX PMID:28514442; IPI with PRDX6 (occurs in mitochondrion) PMID:29128334; 5 more
- AKR1A1: enables, IPI with TERF2IP PMID:21044950; IPI with WFS1 PMID:32814053; IPI with HTT PMID:32814053
- KRT15 (keratin 15): enables, IPI with USP2 PMID:16189514; IPI with KRT6A PMID:16189514; IPI with KRT6B PMID:16189514; IPI with PSMA1 PMID:16189514; 181 more
- WBP4: enables, IPI with HTT PMID:17500595; IPI with SNRNP200 PMID:28838205; IPI with RBM45 PMID:33961781; IPI with RBM45 PMID:40205054
- SRSF1 (serine and arginine rich splicing factor 1): enables, IPI with UniProtKB:O54781 PMID:10196197; IPI with UniProtKB:O70551 PMID:10196197; IPI with SRPK1 (occurs in nucleus; occurs in cytoplasm) PMID:10196197; IPI with NXF1 PMID:15184380; 32 more
- GTF2E2: enables, IPI with GTF2E1 PMID:16547462; IPI with MCC PMID:21988832; IPI with GTF2E1 PMID:28514442; IPI with GTF2E1 PMID:32296183; 8 more
- RASSF6 (Ras association domain family member 6): enables, IPI with STK4 PMID:20920251; IPI with STK3 PMID:20920251; IPI with STK4 PMID:24366813; IPI with STK3 PMID:24366813; 43 more
- STATH (statherin): enables, IPI with MUC7 PMID:16203048; IPI with MUC5B PMID:1718282; IPI with LEUTX PMID:32296183; IPI with GPR42 PMID:32296183; 20 more
- LGALS3BP (galectin 3 binding protein): enables, IPI with HSP90AB1 PMID:22939624; IPI with CFTR (occurs in vesicle) PMID:26618866; IPI with TWNK PMID:28514442; IPI with PDE4DIP PMID:29162697; 14 more
- ATXN7: enables, IPI with SORBS1 PMID:11371513; IPI with TAF10 (occurs in SAGA complex) PMID:15115762; IPI with TRRAP (occurs in SAGA complex) PMID:15115762; IPI with UniProtKB:P02283 PMID:20634802; 13 more
- UBOX5: enables, IPI with MLH1 PMID:16189514; IPI with VCP PMID:25416956; IPI with MLH1 PMID:27229929; IPI with MLH1 PMID:29892012; 5 more
- DSCAML1: enables, IPI with PTPRT PMID:32822567; IPI with PTPRM PMID:32822567
- NCR3: enables, IPI with BAG6 PMID:18055229; IPI with BAG6 PMID:18852879; IPI with NCR3LG1 (occurs in plasma membrane) PMID:19528259; IPI with NCR3LG1 (occurs in plasma membrane) PMID:21422170; 9 more
- MT1X: enables, IPI with TERF2IP PMID:21044950; IPI with FAM168A PMID:23251525; IPI with C14orf39 PMID:32296183
- IMMT: enables, IPI with KDM1A PMID:16169070; IPI with DISC1 PMID:17043677; IPI with NDEL1 PMID:20880836; IPI with DISC1 PMID:20880836; 17 more
- DCAF12L1: enables, IPI with SH2D2A PMID:25814554
- MEIG1: enables, IPI with PACRG PMID:32296183
- BTC (betacellulin): enables, IPI with S100A4 PMID:19740107; IPI with KRT31 PMID:25416956; IPI with GMPPA PMID:25416956; IPI with SGTA PMID:25910212; 6 more
- EME1: enables, IPI with MUS81 (occurs in Holliday junction resolvase complex) PMID:12686547; IPI with MUS81 (occurs in Holliday junction resolvase complex) PMID:17289582; IPI with MUS81 (occurs in Holliday junction resolvase complex) PMID:19017809; IPI with SLX4 PMID:19596235; 5 more
- BTG2 (BTG anti-proliferation factor 2): enables, IPI with CNOT8 PMID:11136725; IPI with CNOT7 PMID:11136725; IPI with UniProtKB:Q60809 PMID:18337750; IPI with AR (occurs in nucleus) PMID:21172304; 4 more
- WDFY2: enables, IPI with AKT1 PMID:16792529; IPI with AKT2 PMID:16792529; IPI with PRKCI PMID:16792529; IPI with PRKCZ PMID:16792529; 7 more
- H2BC11: enables, IPI with UniProtKB:P04908 PMID:20498094; IPI with UniProtKB:P04908 PMID:21743476; IPI with H2AZ1, VPS72 PMID:26974126; IPI with UniProtKB:P04908 PMID:31142837; 1 more
- PCOLCE2: enables, IPI with ZWINT PMID:28514442; IPI with ZWINT PMID:33961781
- PITPNA: enables, IPI with LAMP2 PMID:32814053; IPI with UQCRC1 PMID:32814053; IPI with CASP6 PMID:32814053; IPI with SH3GLB1 PMID:32814053
- NCOA2: enables, IPI with ESR1 PMID:11265755; IPI with AR PMID:15563469; IPI with RXRA PMID:17947383; IPI with RXRA PMID:21478865; 5 more
- PAQR7: enables, IPI with FAM209A PMID:32296183; IPI with ERGIC3 PMID:32296183; IPI with HTT PMID:32814053
- PDGFRA: enables, IPI with CRK PMID:10733900; IPI with PDGFB PMID:10806482; IPI with PDGFC PMID:10806482; IPI with PDGFC PMID:11297552; 18 more
- TCP10L: enables, IPI with MXD4 (occurs in nucleus) PMID:15469726; IPI with DAPK3 (occurs in nucleus) PMID:15910542; IPI with DAPK3 (occurs in nucleus) PMID:21988832; IPI with MXD4 (occurs in nucleus) PMID:21988832; 35 more
- CNP: enables, IPI with HTT PMID:17500595; IPI with HTT PMID:32814053
- PAGE1: enables, IPI with FAM9B PMID:25416956; IPI with MGST3 PMID:32296183; IPI with TNF PMID:32296183; IPI with TFRC PMID:32296183; 9 more
- TMSB4X: enables, IPI with MLH1 (occurs in nucleus) PMID:17967441; IPI with MLH1 (occurs in nucleus) PMID:20706999; IPI with GOLGA6L9 PMID:32296183; IPI with HSF2BP PMID:32296183; 9 more
